Organism: Macaca mulatta
Source: Gene Ontology annotations
Aspect: molecular function
Evidence codes: IBA biological aspect of ancestor; IEA electronic annotation

Genes annotated directly (4):
- MTM1 (myotubularin 1): enables, IEA
- SYNM (synemin): enables, IBA
- NES (nestin): enables, IEA
- PKP2 (plakophilin 2): enables, IEA

Further genes annotated to more specific terms (4):
- KRT74 (keratin 74)
- VIM (vimentin)
- SACK1H (scaffolding CK1 anchoring protein H)
- SIRT1 (sirtuin 1)

GO term: intermediate filament binding
Binding to an intermediate filament, a distinct elongated structure, characteristically 10 nm in diameter, that occurs in the cytoplasm of higher eukaryotic cells. Intermediate filaments form a fibrous system, composed of chemically heterogeneous subunits and involved in mechanically integrating the various components of the cytoplasmic space.
Identifier: GO:0019215
Parent terms: is a binding
Child terms with annotated genes: keratin filament binding (4)
